Chaetodipus arenarius: curated Gene Ontology annotations
Source: UniProt-GOA
Evidence codes: ISS sequence or structural similarity

mitochondrial inner membrane (cellular component, GO:0005743)
- MT-CYB (Cytochrome b): located in, ISS
